Organism: Homo sapiens
Source: Gene Ontology annotations
Aspect: biological process
Evidence codes: IBA biological aspect of ancestor; IDA direct assay; IEA electronic annotation; IMP mutant phenotype; ISS sequence or structural similarity; NAS non-traceable author statement

Genes annotated directly (12):
- IRGC (immunity related GTPase cinema): involved in, ISS
- TAC4 (tachykinin precursor 4): involved in, IDA PMID:17437961
- TAC3 (tachykinin precursor 3): involved in, IDA PMID:17437961
- PRDM14 (PR/SET domain 14): involved in, IEA
- TACR3 (tachykinin receptor 3): involved in, IMP PMID:17437961; IBA; IEA
- TACR1 (tachykinin receptor 1): involved in, IMP PMID:17437961; IBA; IEA
- ADAM7 (ADAM metallopeptidase domain 7): involved in, ISS; IEA
- RNASE10 (ribonuclease A family member 10 (inactive)): involved in, ISS
- TACR2 (tachykinin receptor 2): involved in, IMP PMID:17437961; IBA
- CFAP69 (cilia and flagella associated protein 69): involved in, ISS; IBA; IEA
- PGAM4 (phosphoglycerate mutase family member 4): involved in, NAS PMID:22590500
- TAC1 (tachykinin precursor 1): involved in, IDA PMID:17437961

Further genes annotated to more specific terms (3):
- CCR6 (C-C motif chemokine receptor 6)
- DEFB1 (defensin beta 1)
- IQCF1 (IQ motif containing F1)

GO term: positive regulation of flagellated sperm motility
Any process that activates or increases the frequency, rate or extent of flagellated sperm motility.
Identifier: GO:1902093
Parent terms: is a positive regulation of cilium movement; is a regulation of flagellated sperm motility; is a positive regulation of cilium-dependent cell motility; is a positive regulation of reproductive process
Regulates: positively regulates flagellated sperm motility
Child terms with annotated genes: positive regulation of flagellated sperm motility involved in capacitation (3)
